Organism: Homo sapiens
Source: miEAA, GO Annotations indirect mature

microRNAs (41):
- hsa-miR-616-5p
- hsa-miR-181a-5p
- hsa-miR-145-5p
- hsa-miR-5699-3p
- hsa-miR-2115-5p
- hsa-miR-10a-5p
- hsa-miR-1253
- hsa-miR-939-3p
- hsa-miR-3620-3p
- hsa-miR-373-5p
- hsa-miR-4483
- hsa-miR-6802-3p
- hsa-miR-363-5p
- hsa-miR-6865-3p
- hsa-miR-10b-5p
- hsa-miR-6766-5p
- hsa-miR-6770-5p
- hsa-miR-372-5p
- hsa-miR-612
- hsa-miR-6756-5p
- hsa-miR-6791-5p
- hsa-miR-5189-5p
- hsa-miR-1293
- hsa-miR-371a-5p
- hsa-miR-3187-5p
- hsa-miR-6745
- hsa-miR-5195-3p
- hsa-miR-4292
- hsa-miR-1285-3p
- hsa-miR-504-5p
- hsa-miR-339-5p
- hsa-miR-4793-3p
- hsa-miR-371b-5p
- hsa-miR-7703
- hsa-miR-6076
- hsa-miR-6815-3p
- hsa-miR-6797-3p
- hsa-miR-6832-3p
- hsa-miR-505-3p
- hsa-miR-4421
- hsa-miR-6860

microRNA set: regulation of genetic imprinting (GO:2000653)
